# DISEASE BY INFECTIOUS AGENT

Organism: Homo sapiens
Source: Enrichr library Jensen DISEASES Experimental 2025
Set type: genes associated with a disease
Resource: http://diseases.jensenlab.org/

Genes (339):
CBFA2T3, VARS1, DUSP18, SLC25A24, FKBPL, GABRD, CFB, HLA-DQA2, IL23R, CALML6, RPS6KA4, LMX1A, IL12B, OR52R1, TNF, DXO, LINGO2, RPL9, NPAS2, ANO2, VWF, DDX39B, SURF2, GPSM3, UBOX5,
ADGB, SLC22A31, OR51B4, DDRGK1, UBE2U, NSL1, DDX18, POLDIP3, ROR1, CCDC122, CFAP74, NEU1, SCYGR4, CATSPERZ, ADO, IL18R1, MICB, OBP2B, ENPP6, CRY1, UBQLN3, RNF5, ZBTB12, SEC14L3, SFTA2,
SIGLEC6, C4B, LRRC32, HLA-DPA1, IFNL2, UBE2L3, FDFT1, RXRB, LAX1, NFKBIL1, RIC8B, HBG1, TEX48, PRR3, ADD2, PRM3, HBD, GPR137, OR52A1, SYN2, VARS2, TATDN3, TMPRSS11F, TNC, COQ7,
PRND, ESRRA, XPR1, ZBP1, HLA-C, ATP2B4, TNFSF8, RIPK2, NKD1, STAT1, HSPA1A, TMEM244, OR52B6, DEFB136, CREM, HLA-DPB1, SLC35D1, CFHR3, ACTR2, SPINK4, GRIN2A, TAP2, NCOA5, SYCN, BATF3,
LIAS, LTB, PARD3B, OR52D1, CCNY, HACE1, VPS37A, C1orf141, RPL7A, AGFG1, EXT1, AGER, IFNL3, RAB32, SCYGR2, PPIL2, RRP7A, MTMR7, PRKCZ, GNB1, NOTCH4, B4GALT1, TSBP1, ADGRL2, MRPS18B,
SLC12A5, IL18RAP, PES1, ATP5MGL, CDH22, SLC39A7, PSORS1C2, SLC4A11, BBS9, FKBP2, PRDX5, EGFL8, PBX2, OR51B5, FAM110B, LTA, MAPK13, CD207, GRM8, CCHCR1, SLC30A8, SMG1, IZUMO3, EHMT2, CFH,
WHR1, C4A, OR51Q1, ADAM12, TRIM6, ANKRD30A, PAK4, NCR3, ARAP2, EGR2, NOC3L, BRD2, GMFG, KCNK4, HLA-B, GNL1, MAPK14, LACC1, HBE1, GYPE, FASTKD5, SERHL2, MTERF2, RIMBP3C, HSPA1L,
PNLIPRP3, CTSB, OR51V1, C2, SMIM14, PDCD6IP, NOD2, HLA-DOA, IFNL1, GBGT1, YDJC, HSPA1B, C6orf15, DEFB135, PRM2, DMD, OR51I1, TRMT112, CCDC172, RING1, GTF2I, GPR141, KIAA1614, DTHD1, MED22,
OR51I2, SPACA6, CDH18, ZNF778, MYLK4, LZTS3, CYLD, KLB, TNFSF15, SLC44A4, OR51F1, ZNF175, IL33R, L3MBTL3, PLCE1, SIGLEC14, TCN2, BAD, CFHR1, ATF3, OR52A5, BMPER, DLG2, CDH15, TMC7,
HBG2, COL11A2, NCCRP1, HSD17B8, TMEM52, ACSF3, DEPDC5, UBQLNL, SNX20, TAP1, HLA-DRB5, PPP1R14B, PRM1, SDF2L1, TCF19, MUCL3, OSGIN2, HLA-DQA1, ATAT1, TRIM5, SURF6, HLA-DRB1, HBB, TMEM263, GTF2H4,
HLA-DOB, CD40, NRP2, UGDH, ATF6B, SURF1, OR51E2, RMI2, PPP1R10, FIGLA, ENOX1, POU5F1, IL36R, OR51F2, WRNIP1, PRNP, OR51S1, AGPAT1, MED30, MEDAG, C6orf136, ATP6V1G2, LZTS1, PMEPA1, OR52H1,
STX6, HLA-DMA, PPT2, BAG1, DHX16, LSM2, CCDC88B, CDK14, TNP2, SEC14L6, TNXB, PSMB8, SCYGR3, YPEL1, PPARG, MMP26, PRRT1, SPRED2, PLCB3, FREM3, CYP21A2, TOX3, NME8, YWHAH, CYB5R3,
STOX2, MB21D2, CFHR4, MCCD1, ESYT2, CHMP5, PTPRR, NELFE, RASSF2, PCK1, HAS1, TEX26, HLA-DMB, CLEC4F, NFX1, MR1, PSORS1C1, CACNA2D3, CCDC116, LST1, SAMD4B, GAL3ST1, ABCF1, PSMB9, LRFN1,
STAT4, MUC22, GIPC2, DNAJB4, SLC26A8, SAMD3, SLC35E4, SIGLEC5, ITPA, HLA-DQB2, MUC21, SEC14L4, GTF2IRD1, LITAF
